Organism: Homo sapiens
Source: ChEA3 tissue library, upper GI
Content: genes co-expressed with the factor in samples of this tissue

Co-expressed genes (300):
TAAR3P, KRT40, RPS7P6, RP11-677N16.1, AUH, RP11-108B14.4, MFAP2, NPM1P2, SCN3B, MYH16, CBLN1, RP11-466H18.1, RP1-179P9.3, DIMT1, CH507-42P11.1, KRT8P41, CH17-472G23.4, TRIM27, RIGI, GSTA3, TBC1D19, C1QTNF3, LDLRAD3, SLA2, RPS12P5,
RPL13AP2, TUBB4A, SPAG11B, B3GALNT1P1, CBX1, ATP2B3, AFF2, POLRMTP1, CFAP99, CHRM5, SMIM10L2B, RPS6P25, ZACN, SULT1C5P, CATSPERT, HEBP2, NEUROD4, DSC1, LSM10, ZFR2, KCTD14, SAP25, HMGN1P18, KCNQ4, RAB39A,
POGLUT1, RAD51D, PNMA8A, ZNF391, ATL1, SSX2B, DRC1, AKR1B1, SH2D7, PRR36, RP11-705C15.2, TSPYL4, LHFPL4, SDR9C7, ZNF292, PACSIN1, RSPH14, RP4-800M22.4, DRC5, ANKEF1, VAPA, CCL25, ZC3H13, AC011742.5, Z83313.1,
RPL17P3, RPL30P3, USP9YP12, RP11-45P15.2, SNRPD2P1, SNRPCP17, AP000580.1, CACNA1E, GSTA11P, COL9A1, AC005019.2, RP11-498D10.8, RPS3AP23, CREB5, RP11-179D22.1, RP1-66C13.4, RAB5IF, CACNB1, CAMK2N1, NR2C2AP, MYT1L, ZDHHC11, GEMIN8P3, CHST1, PPIAP13,
MORN4, MAPK8IP2, RP11-508N12.3, TSPAN18, AC068724.1, RPRM, RP11-466F5.9, RPL31P28, LY6G6D, RP11-809N8.5, PPP2R3B, SHOX2, DNAJB1, OR7E66P, SNX18P8, AUTS2, PI4KAP2, RSL24D1P6, EIF3LP2, RP11-520B13.8, RP11-299L17.1, LL0XNC01-116E7.5, RP11-42D20.1, EEF1B2P3, USP9YP30,
AC026150.6, URI1, OXER1, MTCO2P11, UNC79, CMTM5, DNAI2, CTD-2666L21.2, SKAP1, TM4SF19, ZNF197, CCDC160, CAMTA1, SOCS5, DYNC1I1, ARHGAP20, RP11-290L7.3, CTC-209L16.1, KMT2E, SMLR1, CPN2, RPS3AP25, CTNND2, GPRIN1, GOLGA7B,
NPAS3, C18orf63, HSD17B7P2, CDKAL1, MS4A10, NPW, YTHDC1, KLF2P2, CIMAP1C, GKAP1, GPR19, NTF3, TTLL7, RPL14P3, PPP3CB, GABRB3, ZMYND12, TRMO, PPFIA4, CPXM1, CAMLG, FZD9, RP11-466F5.6, SATB1, DSCAM,
C1orf216, TTLL1, ZNF283, RIPPLY3, AKR1B10P2, ZNF229, GFOD2, NT5C3AP1, RPS4XP21, CCDC184, CHST6, HOXA4, DCC, FAM50A, BEX3, KCTD18, ZNF665, NUDT14, MCHR2, EEF1B2P4, RP11-468H14.1, RP11-778D9.4, CIRBP, PNPLA4, DUSP28,
RPL34, KIAA1549, KAT6B, RNF216, DENND5B, SKIC8, ZBTB11, TSTD3P, GOLGA1, RHOJ, MZB1, KCTD16, RPL10P5, BRIP1, AFAP1, EQTN, C17orf107, C11orf96, RP11-12A2.1, RPSAP10, RAB6D, POGLUT3, TMEM170A, NSG1, SCML4,
RP13-585F24.1, AGAP14P, MARCKSL1, PAFAH1B3, C17orf67, AIP, CD22, ZNF804A, RP11-407P18.1, IFIH1, NPM1P27, CBX3P3, NGDN, ZNF695, RP11-145E5.5, CLEC18A, SLC19A4P, LMF1, NUDT10, PAK5, ONECUT1, ACTC1, RINL, RP11-632C17__A.1, DEMA1,
RP11-307O1.1, ADAP1, BGLAP, ZNF408, RP11-296O14.2, DPEP1, FAM218A, RAMP1, RP11-231P20.2, HRH3, CITED1, BACC1, PNN, RWDD3, RPS27AP3, CELSR3, TMPRSS15, DNAJC17, TWIST1, RPL31P1, CEP128, CCNI, CTD-2272G21.2, TAC1, MSTO2P,
DUSP2, MAS1, SACK1C, METTL22, EEF1AKMT2, SGSM1, EIF2B3, RPL30, GCAT, TMEM233, PIGP, TBXA2R, RPL10P15, SPSB3, SLC8A1, VPS72, OSBPL8, TIA1, TSPAN4, TMEM216, RP11-476B13.2, KANK4, SFMBT1, SDR42E2, ATP9A

Transcription factor: PURG (purine rich element binding protein G)
